GRK6 (G protein-coupled receptor kinase 6)
Homo sapiens, KEA3, GTEx.coexp library

Content: genes co-expressed with the kinase across GTEx samples

Co-expressed genes (300):
PELATON, ARHGDIB, IL10RB, UBASH3A, ALOX5AP, PARVG, SIRPB2, NFE2, LAPTM5, CNPY3, FYB1, DPEP2, SIRPG, HLA-C, DOK3, PIK3R5, APBB1IP, MILR1, JAML, PRAM1, LINC02285, XPO6, S100Z, LILRA5, AOAH,
TMEM71, DEF6, MPP1, DHRS13, ADGRG3, PIK3CD-AS1, GP9, NME8, S1PR4, CARD9, TRAF3IP3, THEMIS2, GRAP2, NHSL2, SP110, PILRA, CD300LF, CSF3R, AP5B1, ITGB2, HBA2, FERMT3, NAIP, SLC12A9, UNC13D,
CST7, ITGAX, FRAT1, FUT7, SH3BGRL3, FCER1G, RNF149, H3-3A, OSCAR, MXD3, TUBB1, SASH3, NCR1, SIGLEC14, LILRB3, JAK3, LST1, STXBP2, ARHGAP45, RINL, IL12RB1, RGL4, CEACAM21, GMFG, MCTP2,
PTAFR, SIRPB1, HCLS1, CD37, SHISAL2A, HCG27, VIM-AS1, FMNL1, FAM157A, GPR65, ADAM8, IL27RA, CEACAM4, ADGRE2, IKZF1, APOBR, LINC00937, IL18RAP, MYD88, CDC42SE1, C16orf54, MSL3, NPL, RPS6KA1, FFAR2,
FCGR2A, AQP9, VSIR, RGS18, LINC00528, TLR8, C5AR2, SNX20, TREM1, HCST, TREML3P, CARD8-AS1, BST1, LILRA1, STK17B, NCF2, CASP8, CEACAM3, RNF166, LSP1, IGFLR1, NCF1B, FPR2, ADGRE3, RAC2,
TACC3, C3orf86P, BIN2, PROK2, CYRIB, PADI4, RELT, TLR6, RNASEK, HBB, SMAP2, SLA, SELPLG, AGTRAP, ADGRE1, ARHGAP15, CD300LB, DOK1, WAS, RGS19, TREML2, SIPA1, ST8SIA4, TBC1D10C, ARPC4,
MSRB1, NCF1C, NFAM1, SYK, ACAP1, XKR8, ZNF467, SHKBP1, COTL1, PTPN6, PIK3CD, NMI, CYB5R4, ST20, SOWAHD, ARHGAP30, ZNF746, ZNF394, CD33, CLEC4A, DOK2, LITAF, GLT1D1, LIMD2, PLBD1,
HLA-B, LILRA2, VAV1, CORO7, ICAM3, STK10, LRRC25, CD300C, SLC9A8, FGD3, RIPOR2, RIN3, PTPRC, TSEN34, HRH2, PPM1M, SIGLEC7, CSF2RA, IL17RA, FCGR1A, IL2RG, PSTPIP1, ARHGAP25, ARHGAP9, TIPE2,
SIGLEC5, LINC02908, PGS1, IMPDH1, RHOG, ARRB2, CFP, CDA, R3HDM4, B9D2, LPAR2, ADGRE5, VSTM1, CCR2, LCP2, RUBCNL, FPR1, ITGAM, FGR, HK3, PYCARD, SECTM1, FCGR1BP, SCML4, ZBP1,
GAPT, TAGAP, TASL, SPI1, ARL11, C19orf38, GPR132, NCF4, MOB3A, CRLF3, GIMAP2, USB1, DENND1C, GPSM3, CR1, SLC22A4, CD300A, FCN1, HCK, ALOX5, TBXAS1, CD53, CORO1A, GMIP, APOBEC3A,
EVI2B, RASGRP4, SIGLEC9, FRAT2, CKLF, ITGB2-AS1, CYTH4, LCP1, TNFSF8, CD3G, ZDHHC18, LILRB2, DHX34, NLRP12, CXCR1, MEFV, ZNF101, QTGAL, TNFSF13B, PLXNC1, PPCDC, LYN, TYROBP, CSF2RB, TLR1,
PIK3CG, REM2, PCED1B-AS1, MYO1F, C1orf162, GPR141, IGSF6, TRIM21, CCR1, PSMB8-AS1, NCF1, CYBC1, LAT2, PEAK3, GFI1B, RNASET2, EFHD2, NLRC4, LILRA6, LTB, TNFRSF10C, CYBA, VASP, CPPED1, RARA-AS1
